Decreased Leukocyte Cell Number MP:0000221
Mus musculus, Enrichr library MGI Mammalian Phenotype Level 4 2024

Set type: genes associated with a phenotype
Resource: http://www.informatics.jax.org/

Genes (217):
Stx11, Socs1, Wdr37, Lrfn2, Pml, Cycs, Ets1, Rac2, Ncf2, Prf1, Fbxo7, Lrrk1, Rxfp4, Six1, Mbip, Ltv1, Tbc1d4, Hira, Foxn1, Pold4, Mfsd1, Uevld, Farsa, Shisa6, Cdk6,
Aurka, Zdbf2, Lepr, Sirt6, Trmt2a, Prkdc, Pgm3, Myo3b, Sorbs1, Pkn1, F3, Csf1, Cyp19a1, Wwox, Bmal1, Rassf2, Med20, Tcea2, Il7r, Sfxn4, Son, Slu7, Mfap2, Rwdd2a, Runx1,
Thop1, Csf3, Elmod1, Grsf1, Myd88, Fabp1, Zeb1, Synpo2, Alpl, Klf13, Jak3, Slc75a1, Adgrf5, Mir142, Nup210, Clcf1, Hspb8, Fgf10, Aldh2, Cyp1a1, Mki67, Gadd45a, Parg, Spns2, Ikzf3,
Cd320, Med18, Hpse, CCL13, Asah1, Naa35, Lyn, Aste1, Epc1, Aldoa, Flt3l, Cytip, Mag, Ewsr1, Duoxa2, Irf5, Chd7, Dip2b, Snx15, Trp53, Got1, Mecom, Pitpnm1, Kmt2e, Tal1,
Rasa3, Mpl, TSSK5P, Cxcr4, Abtb2, Setx, Snai2, Myo6, Erg, Blnk, Pycr2, Cibar1, Lmbr1l, MIR146A, Il23a, Msi2, Adgrb1, Traf3, Eps15, Ubtf, C1ql4, Gba1, Egfr, Ccdc166, Upf3b,
Nipsnap3a, Cdh23, Ep300, Lbr, Msn, Rps9, Slc17a1, Gtf2a1l, Mypn, Zdhhc2, Ccr6, Asxl1, Mthfd1, Cyp27b1, Tex2, Kif13b, Isy1, Fgd3, Pax5, Hnrnpd, Zfp36l2, Gnmt, Gstz1, Psmb10, Prss56,
Sfrp1, Crbn, Mdm2, Il7, Whrn, Spp1, Traf3ip3, Ifng, Rabl3, Dkc1, Aqp11, Abcc10, Vkorc1l1, Arid4a, Galnt1, Myh1, Cdk5rap2, Akap11, Mfsd2b, Capza1, Setd1a, Zfp593, Klf16, Mysm1, Zdhhc13,
Ogn, Pole4, Tex29, Tlr7, Neurl2, Pla2g2d, Tle4, Itgae, Phactr1, Klrb1, Cd47, Ang, Abcg5, Gdf5, Gsx1, Rpe65, Pitx3, Myo9b, Pclaf, Usp18, Pdia6, Ykt6, Lif, Dnajc11, Ipp,
Ido1, C1ql3, Btf3, Hax1, Wdr59, Bag3, ZNF493, Rab27a, Ptprc, Eftud2, Xbp1, Glb1l2, Mtx2, Rpl27a, Mbd5, Atp11c, Abcc5
